Organism: Homo sapiens
Source: Harmonizome dataset NURSA Protein Complexes
Set type: protein complex
Association: protein-protein complex associations by identification of protein in complex recovered using IP-MS
Measurement: protein complex by immuno-precipitation followed by mass spectrometry

Genes (290):
ACTB ACTC1 ACTL6A ADD3 AGAP1 AGAP3 AGPS AGTPBP1 AHNAK ALYREF ANKLE2 ANKRD53 ANP32CP API5 ARCN1 BOD1L1 BRIX1 C1orf226 CALCOCO1 CCAR2 CCT2 CCT3 CCT4 CCT6A CCT8
CD2AP CDC42BPA CHRAC1 CKAP5 CLASP1 CLTC CNOT1 COPZ1 CPSF6 CSNK2A1 CSTA DAXX DCD DDX17 DDX21 DDX39A DDX3X DDX3Y DDX46 DDX5 DDX50 DDX52 DDX55 DHX15 DHX16
DHX9 DIDO1 DKC1 DMAP1 DNAJA1 DSG1 DSP DYNC1H1 EEF1A1 EEF1A2 EEF1B2P3 EEF1D EEF1E1 EEF1G EIF2S1 EIF3A EIF3B EIF3CL EIF3D EIF3E EIF3F EIF3I EIF3L EIF3M EIF4A3
ELOC EMSY ENO1 EPPK1 EPRS1 EVX1 EXOSC10 EXOSC2 EXOSC8 FAM111B FIP1L1 FLNA FREM1 GAPDH GCN1 GPALPP1 GPKOW GTF2I GTF3C1 GTF3C4 H2BC10 HCFC1 HMGA1 HNRNPD HNRNPK
HNRNPM HNRNPR HNRNPU HP1BP3 HRNR HSP90AA1 HSP90AB1 HSP90B1 HSPA1B HSPA1L HSPA2 HSPA5 HSPA6 HSPA8 HSPB1 IARS1 ILF2 ILF3 INPP1 INTS1 INTS13 INTS4 INTS6 INTS7 INTS8
IQGAP1 KATNA1 KCTD3 KIF23 KLK13 KPNB1 LARS1 LIMS2 LMNA LOC100130283 LRRC10 LUC7L3 LYZ MAD1L1 MAGED2 MARS1 MATR3 MDC1 MEF2A MKI67 MRE11 MTA2 MTCL1 MYH9 MYL6
NAT10 NEMF NFKB1 NIBAN2 NOLC1 NOP56 NOSIP NPM1 NUCLEOLIN NUMA1 OSBPL3 OSBPL6 PARP1 PCBP1 PCBP2 PCMT1 PLEC PMF1 PMS1 POLDIP3 POLR1A POLR1G POP1 PPP1R10 PPP2CA
PPP2R1A PPP6R3 PRKDC PRPF19 PRPF40A PRPF8 PTBP1 PUF60 PUM1 RAB1B RAB33B RACGAP1 RANBP2 RANGAP1 RARS1 RAVER1 RBBP7 RBM25 RBM39 RBMXL1 RC3H1 RC3H2 RCN1 RELA RENBP
RIF1 RIMKLB RPL10A RPL11 RPL13 RPL13A RPL14 RPL18 RPL19 RPL21 RPL22 RPL24 RPL29 RPL31 RPL35 RPL4 RPL7 RPL7A RPL8 RPLP0 RPLP1 RPLP2 RPRD2 RPS14 RPS15A
RPS16 RPS2 RPS23 RPS27A RPS6 RPS8 RUVBL1 RUVBL2 SAMD1 SEPTIN2 SEPTIN9 SERPINA4 SF3A1 SF3B2 SF3B3 SF3B4 SFPQ SHKBP1 SIN3A SMARCC2 SMC2 SMDT1 SNRNP200 SNRPD2 SNRPD3
SNRPE SP1 SPTAN1 SPTBN1 SRCAP SRP14 SRRM2 TARDBP TBL3 TEKTIP1 TNIP1 TOP1 TOP2A TOP2B TPR TRIM21 TRIM28 TRIP13 TRRAP TUBA1B TUBA1C TUBA3E TUBB TUBB2A TUBB4B
TUBB6 U2AF2 USP39 VARS1 VIM WDR5 WDR82 YBX1 ZBTB35 ZBTB44 ZMYND8 ZNF507 ZNF592 ZNF677 ZNF687

Gene list: BL1798 (BCL11B)
